Organism: Homo sapiens
Source: ChEA3 tissue library, brain
Content: genes co-expressed with the factor in samples of this tissue

Co-expressed genes (300):
EHF, BGN, TLX1, ISLR, MGP, HLA-DRB8, IGFL1, MYH1, KRT5, SCNN1B, PRR15L, ACTG1P12, MSLN, BARX1, IGFBP4, AQP5, TRIM29, COL3A1, AZGP1, S100A7, XPNPEP2, HOXD13, CFH, ART3, COL1A2,
MYH2, NID2, TACSTD2, TNNI2, CD248, ST14, PKP1, UNC93A, KRT19, S100A14, P4HB, CRACR2B, LAD1, ITGBL1, CLDN3, KRT23, IGFBP1, MEOX2, EMILIN1, HOXC12, FXYD6P1, CALML5, AC093162.5, CYP1B1, PERP,
EPCAM, LEPR, COL5A2, ADGRA2, SNED1, STEAP4, MSLNL, TM4SF1, MYH4, COL8A2, PDGFRB, ALDH3B2, KRT16, NID1, TNNC2, PRSS22, JUP, KCNN4, RRBP1, PGLYRP4, ANPEP, ADAMTS2, MPZ, POM121L9P, FOXC1,
EHD2, MFSD6L, CLDN7, TEX36, MUC5B, ITGB4, KRT33A, S100A2, SERPINH1, PRAME, PRRX1, MEGF6, EVPL, HORMAD1, C1orf116, TJP3, TFCP2L1, IGFN1, SEC61A1, PCOLCE, TAGLN2, OBP2B, AC234582.2, COL1A1, ADAM15,
KLK5, RP11-468E2.6, KDF1, DUX4L9, RARG, ZNF469, KRT14, MFGE8, COL11A1, SCARF2, RBBP8NL, AC234582.1, ADAMTS15, PRKCSH, EDNRA, MRGPRF, FSTL1, FBLN2, SIX1, ESRP1, IRX4, COL5A1, FKBP10, ABI3BP, C6orf15,
ELF5, IL1R1, KRT6B, TBX18, LAMA4, HOXC11, OLFML2A, CLEC4F, PKP3, ELF3, FBN1, CLDN4, OLFML2B, CALR, SLC39A7, DDR2, SEMA3F, ABCC1, LAMB2, EPHB3, NPR3, RP11-761N21.2, MXRA5, ASS1, LCN2,
PEAR1, CDH11, C7, COPZ2, GANAB, PDIA3, BSPRY, IRF6, AZGP1P1, TIMP2, ANO9, LAMP1, KLF5, SLPI, MUC1, HDGF, SPINT1, LAMB1, KRT81, PLXNB2, ARHGEF5, EPHX1, FMO2, MUC16, OGN,
KLK12, VASN, DES, HMCN1, EFEMP2, GJD3, TRIM28, COL12A1, SVEP1, PAPSS2, RAB25, COL6A3, ACP5, COL7A1, LASP1, CLEC3B, GABRP, EPS8L2, CPZ, SLC26A9, NOTCH3, COL9A1, IRAK1, CALML3, MAZ,
S100P, NIBAN2, SHC1, MB, PTK7, NYNRIN, PAGE2, CTAGE4, COL14A1, MXRA8, PXDN, PIEZO1, SYT8, SULF2, COL11A2, LMF2, XXBAC-BPG116M5.17, RCN3, AKT1, CTAGE8, TMEM214, S100A11, HDLBP, AARD, PDZK1IP1,
ATP6V1B1, TWIST1, C11orf86, MARVELD1, ARHGDIA, COL16A1, CYBA, NBEAL2, KIRREL1, COL6A2, HGSNAT, CKM, RPS2P5, IGSF23, CD151, CXCL12, IGFBP2, EIF4G1, OVOL1, RHOD, RAVER1, SLC38A10, CPSF1, TGFBR2, ISY1-RAB43,
ZBTB7B, PRRC2A, ADH1B, PPIB, ACTN4, CHPF, SBNO2, DCN, YBX2, GALNT2, ATP2A3, MMP14, MRC2, PEG10, PTGER2, LMX1B, TTC39A, SDC2, DSC3, FBN3, SSC5D, KRT17, PSORS1C2, CNOT12, PRSS56,
EEF2, TLN1, COL6A1, MAST2, INPPL1, BAG6, UTF1, CTD-2575K13.6, U2AF2, SACK1H, GRN, MDFI, GRB7, ARSH, LTBP4, FLNA, PLEKHG4, GALNT1, RP11-543E8.2, RNF126P1, BCL9L, PHETA2, CDC50B, SLC7A2, C6

Transcription factor: SIX2 (SIX homeobox 2)
